# HP_ABNORMAL_RENAL_VASCULAR_MORPHOLOGY

Organism: Homo sapiens
Source: MSigDB 2026.2.Hs, Human Phenotype Ontology

Abnormal renal vascular morphology. Anomalous structure of a blood vessel in the kidney. []

Members (32):
ABCC6 ABCG5 ABCG8 ADA2 ALG9 APOB ELN EMILIN1 ENPP1 FIG4 GEMIN4 HLA-B IFT140 IL12B JAG1 KIF1B LDLR LDLRAP1 MAX MLX MLXIPL NF1 PCSK9 PNPLA2 POU3F4
RET STAT1 TMEM127 VAC14 VHL WDR19 YY1AP1

Exact source: HP:0033835
